# positive regulation of translational initiation in response to stress

Organism: Homo sapiens
Source: Gene Ontology annotations
Aspect: biological process
Evidence codes: IDA direct assay

Any process that activates or increases the frequency, rate or extent of translation initiation as a result of a stimulus indicating the organism is under stress.

Genes annotated directly (1):
- PPP1R15A (protein phosphatase 1 regulatory subunit 15A): involved in, IDA PMID:12556489

Further genes annotated to more specific terms (2):
- EIF2AK4 (eukaryotic translation initiation factor 2 alpha kinase 4)
- DNAJC3 (DnaJ heat shock protein family (Hsp40) member C3)

Identifier: GO:0032058
Synonyms: up regulation of translation initiation in response to stress; up-regulation of translation initiation in response to stress; upregulation of translation initiation in response to stress
Parent terms: is a positive regulation of translational initiation; part of response to stress
Child terms with annotated genes: positive regulation of translation initiation in response to endoplasmic reticulum stress (1); positive regulation of translational initiation in response to starvation (1)
